tap
Homo sapiens, Harmonizome dataset GeneRIF Biological Term Annotations

Set type: biological term
Association: gene-biological term associations from literature-supported statements describing functions of genes
Measurement: association by literature curation

Genes (22):
ALYREF, B2M, CD74, ERAP1, HLA-A, HLA-B, HLA-C, NCAM1, NFX1, NXF1, P4HB, PDIA3, PRSS1, PSMB8, PSMB9, RBM8A, SEC14L2, SLC6A4, SRSF1, TAP1, TAP2, TAPBP
